Gene set: inositol phosphate kinase activity
Species: Homo sapiens
Database: Harmonizome dataset GO Molecular Function Annotations 2025
Link: http://amigo.geneontology.org/amigo/term/GO:0180030
Set type: molecular function
Association: gene-molecular function associations from curated gene annotations
Measurement: association by literature curation

Genes (9):
IPMK IP6K1 IP6K2 PPIP5K1 IP6K3 ITPKC ITPKA PPIP5K2 ITPKB
